Organism: Xenopus tropicalis
Source: Alliance of Genome Resources disease annotations
Evidence codes: IEA electronic annotation

Associated genes (5):
- cftr (cystic fibrosis transmembrane conductance regulator): implicated via orthology, IEA based on CFTR (Hsa)
- mbl2 (mannose binding lectin 2): implicated via orthology, IEA based on MBL2 (Hsa)
- mhc2-dab (major histocompatibility complex, class II, DA beta): implicated via orthology, IEA based on HLA-DQB1 (Hsa), HLA-DRB1 (Hsa)
- tlr9 (toll like receptor 9): implicated via orthology, IEA based on TLR9 (Hsa)
- tnfrsf1a (TNF receptor superfamily member 1A): implicated via orthology, IEA based on TNFRSF1A (Hsa)

Disease: allergic bronchopulmonary aspergillosis
An aspergillosis that involves an allergic reaction due to the spores of Aspergillus moulds (A. fumigatus), which colonizes the mucus in the airways causing inflammation. The disease has symptom cough, has symptom wheezing and has symptom fever.
Identifier: DOID:13166
Synonyms: allergic bronchopulmonary aspergilloses; pulmonary aspergillus disease
Parent terms: is a invasive aspergillosis; is a respiratory allergy
